# NatB complex

Organism: Homo sapiens
Source: Enrichr library Jensen COMPARTMENTS
Set type: proteins located in a subcellular compartment
Resource: http://compartments.jensenlab.org/

Genes (41):
61E3, ARL8B, ATN1, C9J9V8, CASK, CYP1A2, CYP1B1, CYP2A6, CYP2C19, CYP2C8, CYP2C9, CYP2D6, CYP3A5, H2AZ1, LOC728888, MARCHF6, NAA10, NAA15, NAA20, NAA25, NAA30, NAA35, NAA38, NAA50, NAT1,
NMT1, NPIPA1, NPR1, NPY1R, PSMC4, PSMD11, PSMD12, PSMD14, PSMD3, PSMD7, RICTOR, RPL35, SERPINB6, SOX1, TACR1, TPM1
